# regulation of TOR signaling

Organism: Macaca mulatta
Source: Gene Ontology annotations
Aspect: biological process
Evidence codes: IBA biological aspect of ancestor; IEA electronic annotation; ISS sequence or structural similarity

Any process that modulates the frequency, rate or extent of TOR signaling.

Genes annotated directly (3):
- TMEM127 (transmembrane protein 127): involved in, IBA
- ROS1 (ROS proto-oncogene 1, receptor tyrosine kinase): involved in, IBA
- FLCN (folliculin): involved in, ISS

Genes annotated directly: involved in, IEA (13):
- FBXO9 (F-box protein 9)
- TREM2 (triggering receptor expressed on myeloid cells 2)
- LAMTOR3 (late endosomal/lysosomal adaptor, MAPK and MTOR activator 3)
- GBA1 (glucosylceramidase beta 1)
- TTI1 (TELO2 interacting protein 1)
- RHEB (Ras homolog, mTORC1 binding)
- PKHD1 (PKHD1 ciliary IPT domain containing fibrocystin/polyductin)
- ARAF (A-Raf proto-oncogene, serine/threonine kinase)
- RRAGC (Ras related GTP binding C)
- TBCK (TBC1 domain containing kinase)
- GPAT3 (glycerol-3-phosphate acyltransferase 3)
- GNA12 (G protein subunit alpha 12)
- RRAGB (Ras related GTP binding B)

Further genes annotated to more specific terms (129):
- A0A5F8A759
- A0A5F8AJF2
- A0A5F8ALB9
- AKT1 (AKT serine/threonine kinase 1)
- AKT1S1 (AKT1 substrate 1)
- ARF5 (ADP ribosylation factor 5)
- ATM (ATM serine/threonine kinase)
- ATP6AP1 (ATPase H+ transporting accessory protein 1)
- ATP6V0D1 (ATPase H+ transporting V0 subunit d1)
- ATP6V1D (ATPase H+ transporting V1 subunit D)
- ATP6V1E1 (ATPase H+ transporting V1 subunit E1)
- ATXN3 (ataxin 3)
- C9orf72 (C9orf72-SMCR8 complex subunit)
- CASTOR1 (cytosolic arginine sensor for mTORC1 subunit 1)
- CASTOR2 (cytosolic arginine sensor for mTORC1 subunit 2)
- CCL5 (C-C motif chemokine ligand 5)
- CLEC16A (C-type lectin domain containing 16A)
- CSNK1A1 (casein kinase 1 alpha 1)
- CTNS (cystinosin, lysosomal cystine transporter)
- CUL3 (cullin 3)
- DDIT4 (DNA damage inducible transcript 4)
- DEPTOR (DEP domain containing MTOR interacting protein)
- DGKQ (diacylglycerol kinase theta)
- DYRK3 (dual specificity tyrosine phosphorylation regulated kinase 3)
- EP300 (E1A binding protein p300)
- F10 (coagulation factor X)
- F3 (coagulation factor III, tissue factor)
- F7 (coagulation factor VII)
- FNIP1 (folliculin interacting protein 1)
- FNIP2 (folliculin interacting protein 2)
- GABARAP (GABA type A receptor-associated protein)
- GAS6 (growth arrest specific 6)
- GOLPH3 (golgi phosphoprotein 3)
- GPR137 (G protein-coupled receptor 137)
- GPR137B (G protein-coupled receptor 137B)
- GPR137C (G protein-coupled receptor 137C)
- GPR155 (G protein-coupled receptor 155)
- GSK3B (glycogen synthase kinase 3 beta)
- HDAC3 (histone deacetylase 3)
- HTR6 (5-hydroxytryptamine receptor 6)
- ITFG2 (integrin alpha FG-GAP repeat containing 2)
- KICS2 (KICSTOR subunit 2)
- KLHL22 (kelch like family member 22)
- KPTN (kaptin, actin binding protein)
- LAMTOR1 (late endosomal/lysosomal adaptor, MAPK and MTOR activator 1)
- LAMTOR2 (late endosomal/lysosomal adaptor, MAPK and MTOR activator 2)
- LAMTOR4 (late endosomal/lysosomal adaptor, MAPK and MTOR activator 4)
- LAMTOR5 (late endosomal/lysosomal adaptor, MAPK and MTOR activator 5)
- LARS1 (leucyl-tRNA synthetase 1)
- LEP (leptin)
- MAPK3 (mitogen-activated protein kinase 3)
- MAPKAPK5 (MAPK activated protein kinase 5)
- MAT2A (methionine adenosyltransferase 2A)
- MINAR1 (membrane integral NOTCH2 associated receptor 1)
- MIOS (meiosis regulator for oocyte development)
- MLST8 (MTOR associated protein, LST8 homolog)
- NCKAP1L (NCK associated protein 1 like)
- NLK (nemo like kinase)
- NPC1 (NPC intracellular cholesterol transporter 1)
- NPRL2 (NPR2 like, GATOR1 complex subunit)
- NPRL3 (NPR3 like, GATOR1 complex subunit)
- OGT (O-linked N-acetylglucosamine (GlcNAc) transferase)
- OTUD5 (OTU deubiquitinase 5)
- OTUD7B (OTU deubiquitinase 7B)
- PELI1 (pellino E3 ubiquitin protein ligase 1)
- PIH1D1 (PIH1 domain containing 1)
- PIM1 (Pim-1 proto-oncogene, serine/threonine kinase)
- PIP4P1 (phosphatidylinositol-4,5-bisphosphate 4-phosphatase 1)
- PREX1 (phosphatidylinositol-3,4,5-trisphosphate dependent Rac exchange factor 1)
- PREX2 (phosphatidylinositol-3,4,5-trisphosphate dependent Rac exchange factor 2)
- PRKAA1 (protein kinase AMP-activated catalytic subunit alpha 1)
- PRKAA2 (protein kinase AMP-activated catalytic subunit alpha 2)
- PRKACA (protein kinase cAMP-activated catalytic subunit alpha)
- PRKACB (protein kinase cAMP-activated catalytic subunit beta)
- PRMT1 (protein arginine methyltransferase 1)
- PSENEN (presenilin enhancer, gamma-secretase subunit)
- RBX1 (ring-box 1)
- RELN (reelin)
- RHEBL1 (RHEB like 1)
- RICTOR (RPTOR independent companion of MTOR complex 2)
- RNF152 (ring finger protein 152)
- RNF167 (ring finger protein 167)
- RPS6KA1 (ribosomal protein S6 kinase A1)
- RPS6KB1 (ribosomal protein S6 kinase B1)
- RPTOR (regulatory associated protein of MTOR complex 1)
- RRAGA (Ras related GTP binding A)
- RRAGD (Ras related GTP binding D)
- SAMTOR (S-adenosylmethionine sensor upstream of mTORC1)
- SAR1A (secretion associated Ras related GTPase 1A)
- SAR1B (secretion associated Ras related GTPase 1B)
- SCARF2 (scavenger receptor class F member 2)
- SEC13 (SEC13 homolog, nuclear pore and COPII coat complex component)
- SESN1 (sestrin 1)
- SESN2 (sestrin 2)
- SESN3 (sestrin 3)
- SH3BP4 (SH3 domain binding protein 4)
- SIRT1 (sirtuin 1)
- SLC38A9 (solute carrier family 38 member 9)
- SMCR8 (SMCR8-C9orf72 complex subunit)
- SPAAR (small regulatory polypeptide of amino acid response)
- SRC (SRC proto-oncogene, non-receptor tyrosine kinase)
- SRMS (src-related kinase lacking C-terminal regulatory tyrosine and N-terminal myristylation sites)
- STAMBPL1 (STAM binding protein like 1)
- STING1 (stimulator of interferon response cGAMP interactor 1)
- STK11 (serine/threonine kinase 11)
- SYK (spleen associated tyrosine kinase)
- SZT2 (SZT2 subunit of KICSTOR complex)
- TBC1D13 (TBC1 domain family member 13)
- TBC1D7 (TBC1 domain family member 7)
- TBK1 (TANK binding kinase 1)
- TIPE1 (TNF alpha induced protein 8 like 1)
- TSC1 (TSC complex subunit 1)
- TSC2 (TSC complex subunit 2)
- UBE2D1 (ubiquitin conjugating enzyme E2 D1)
- UBE2N (ubiquitin conjugating enzyme E2 N)
- UBE3A (ubiquitin protein ligase E3A)
- UBR1 (ubiquitin protein ligase E3 component n-recognin 1)
- UBR2 (ubiquitin protein ligase E3 component n-recognin 2)
- USP32 (ubiquitin specific peptidase 32)
- USP4 (ubiquitin specific peptidase 4)
- USP7 (ubiquitin specific peptidase 7)
- USP9X (ubiquitin specific peptidase 9 X-linked)
- VHL (von Hippel-Lindau tumor suppressor)
- WAC (WW domain containing adaptor with coiled-coil)
- WDR24 (WD repeat domain 24)
- WDR59 (WD repeat domain 59)
- YWHAG (tyrosine 3-monooxygenase/tryptophan 5-monooxygenase activation protein gamma)
- YWHAH (tyrosine 3-monooxygenase/tryptophan 5-monooxygenase activation protein eta)
- YWHAZ (tyrosine 3-monooxygenase/tryptophan 5-monooxygenase activation protein zeta)

Identifier: GO:0032006
Synonyms: regulation of target of rapamycin signaling pathway; regulation of target of rapamycin signalling pathway; regulation of TOR signaling pathway; regulation of TOR signalling pathway
Parent terms: is a regulation of intracellular signal transduction
Regulates: regulates TOR signaling
Child terms with annotated genes: negative regulation of TOR signaling (63); positive regulation of TOR signaling (76); regulation of TORC1 signaling (104); regulation of TORC2 signaling (10)
